Organism: Mus musculus
Source: Gene Ontology annotations
Aspect: biological process
Evidence codes: IEA electronic annotation; IMP mutant phenotype; ISO sequence orthology; ISS sequence or structural similarity

Genes annotated directly (2):
- Abca3 (ATP-binding cassette, sub-family A member 3): involved in, ISS; IEA; ISO
- Mfsd2a (MFSD2 lysolipid transporter A, lysophospholipid): acts upstream of, IMP (happens during neonate stage; part of brain development; occurs in endothelial blood brain barrier) PMID:30074985; ISO | involved in, IEA

Further genes annotated to more specific terms (8):
Acsl3, Apoc1, Capn2, Fabp3, Ldlr, Lpcat1, Rab38, Scarb1

GO term: regulation of phosphatidylcholine metabolic process
Any process that modulates the frequency, rate or extent of phosphatidylcholine metabolic process.
Identifier: GO:0150172
Parent terms: is a regulation of phospholipid metabolic process
Regulates: regulates phosphatidylcholine metabolic process
Child terms with annotated genes: regulation of phosphatidylcholine catabolic process (3); regulation of phosphatidylcholine biosynthetic process (5)
